# Charcot-Marie-Tooth disease type 4B3

Organism: Xenopus tropicalis
Source: Alliance of Genome Resources disease annotations
Evidence codes: IEA electronic annotation

A Charcot-Marie-Tooth disease type 4 that has material basis in homozygous or compound heterozygous mutation in the SBF1 gene on chromosome 22q.

Associated genes (1):
- sbf1 (SET binding factor 1): implicated via orthology, IEA based on SBF1 (Hsa), Sbf1 (Mmu)

Identifier: DOID:0110194
Synonyms: Charcot-Marie-Tooth disease, demyelinating, type 4B3; CMT4B3; SBF1-RELATED CONDITION
Parent terms: is a Charcot-Marie-Tooth disease type 4; is a autosomal recessive disease
